Organism: Mus musculus (genes given as human orthologs)
Source: Harmonizome dataset WikiPathways Pathways 2014
Set type: pathway

Genes (48):
AZIN1, BMAL1, BTG1, CBX3, CEBPB, CLDN5, CLOCK, CRY1, CRY2, DAZAP2, DNAJA1, EIF4G2, ERC2, ETV6, G0S2, GFRA1, GSTM3, GSTP1, H2BC15, HERPUD1, HLA-DMA, HSPA8, IDI1, KLF9, MYF6,
NCKAP1, NCOA4, NR1D2, PER1, PER2, PIGF, PPP1R3C, PPP2CB, PSMA4, PURA, QKI, RBPMS, SF3A3, STBD1, SUMO1, SUMO3, TAB2, TOB1, TUBB3, UCP3, UGP2, VAPA, ZFR

Gene set: Diurnally Regulated Genes with Circadian Orthologs(Mus musculus)
Link: http://www.wikipathways.org/instance/WP1268_r70180
